Organism: Homo sapiens
Source: Rat Genome Database disease ontology annotations
Evidence codes: IAGP association of genotype and phenotype

Genes annotated directly (1):
- CASR (calcium sensing receptor): IAGP from ClinVar PMID:11013439; IAGP from ClinVar PMID:11701698; IAGP from ClinVar PMID:11807402; 10 more | susceptibility, IAGP from OMIM

Disease: Idiopathic Generalized Epilepsy 8
An idiopathic generalized epilepsy that has material basis in heterozygous mutation in the CASR on chromosome 3q13.3-q21.1.
Identifier: DOID:9009313
Synonyms: EIG8
Parent terms: is a Idiopathic Generalized Epilepsy
